microRNA set: Ryr2
Species: Mus musculus
Database: miEAA, miRTarBase mature

microRNAs (7):
mmu-miR-17-5p, mmu-miR-185-5p, mmu-miR-1943-5p, mmu-miR-3473a, mmu-miR-425-5p, mmu-miR-882, mmu-miR-883b-5p
